# isoleucyl-tRNA aminoacylation

Organism: Bos taurus
Source: Gene Ontology annotations
Aspect: biological process
Evidence codes: IBA biological aspect of ancestor; IEA electronic annotation

The process of coupling isoleucine to isoleucyl-tRNA, catalyzed by isoleucyl-tRNA synthetase. The isoleucyl-tRNA synthetase is a class-I synthetase. The activated amino acid is transferred to the 2'-OH group of a isoleucine-accetping tRNA. The 2'-O-aminoacyl-tRNA will ultimately migrate to the 3' position via transesterification.

Genes annotated directly (2):
- IARS1 (isoleucyl-tRNA synthetase 1): involved in, IEA
- IARS2 (isoleucyl-tRNA synthetase 2, mitochondrial): involved in, IEA; IBA

Identifier: GO:0006428
Parent terms: is a tRNA aminoacylation for protein translation
